microRNA set: positive regulation of endothelial cell differentiation (GO:0045603)
Species: Mus musculus
Database: miEAA, GO Annotations mature

microRNAs (1):
mmu-miR-199b-5p
